Relations of Homo sapiens CHST6 in curated interaction databases, through Pathway Commons

CHST6 interacts with ALG9 (IntAct/BioGRID) [PMID 28514442, 33961781]; BACE2 (IntAct/BioGRID) [PMID 28514442, 33961781]; CANX (IntAct/BioGRID) [PMID 28514442, 33961781]; CCPG1 (IntAct/BioGRID) [PMID 28514442, 33961781]; CHST4 (IntAct/BioGRID) [PMID 28514442, 33961781]; CHST5 (BioGRID) [PMID 33961781]; CRP (BioGRID) [PMID 33961781]; DNAJB9 (IntAct/BioGRID) [PMID 28514442, 33961781]; DNAJC18 (IntAct/BioGRID) [PMID 28514442, 33961781]; FAM3C (IntAct/BioGRID) [PMID 28514442, 33961781]; GLB1L2 (IntAct/BioGRID) [PMID 28514442, 33961781]; GOLPH3 (IntAct/BioGRID) [PMID 28514442, 33961781]; GOLPH3L (IntAct/BioGRID) [PMID 28514442, 33961781]; GPX8 (IntAct/BioGRID) [PMID 28514442, 33961781]; HSPA5 (BioGRID) [PMID 33961781]; LRRC3 (IntAct/BioGRID) [PMID 28514442, 33961781]; TRIM67 (BioGRID) [PMID 36215168].